# axon regeneration

Organism: Sus scrofa
Source: Gene Ontology annotations
Aspect: biological process
Evidence codes: IBA biological aspect of ancestor

The regrowth of axons following their loss or damage.

Genes annotated directly (2):
- CSPG5 (chondroitin sulfate proteoglycan 5): involved in, IBA
- NREP (neuronal regeneration related protein): involved in, IBA

Further genes annotated to more specific terms (1):
APOD

Identifier: GO:0031103
Parent terms: is a neuron projection regeneration; is a response to axon injury; is a axon development
Child terms with annotated genes: peripheral nervous system axon regeneration (1)
